Organism: Homo sapiens
Source: Probes & Drugs

Targets (5):
- BHLHE22 (basic helix-loop-helix family member e22): biochemical pActivity 7.77
- MT-ATP6 (mitochondrially encoded ATP synthase 6): biochemical pActivity 7.58
- TAC1 (tachykinin precursor 1): biochemical pActivity 6.95
- TACR1 (tachykinin receptor 1): agonist; biochemical pActivity 9.15
- TACR2 (tachykinin receptor 2): biochemical pActivity 6.47

Compound: physalaemin
